Organism: Homo sapiens
Source: ChEA3 tissue library, hematopoietic
Content: genes co-expressed with the factor in samples of this tissue

Co-expressed genes (300):
RP11-178C3.6, SDR42E1P3, FTH1P16, TMED6, RP11-973N13.5, RP11-757O6.7, AC114755.3, RAD51AP1P1, IGHVIV-44-1, AC104451.2, RP13-279N23.2, BECN1P2, AC005822.1, RP11-609L3.2, RP11-453D21.1, ALX4, DUX4L9, DHDDS, NCK2, COX6A1P3, AC009784.4, GS1-114I9.3, TSPYL5, TBC1D3P2, RTN2,
PPIAP25, AKR1B1P2, ASPHD2, YPEL2, TBC1D3P4, IGKV2D-38, RP11-576N17.6, TRBV15, NR2E3, MKNK2P1, APPL1, AC068491.3, ZNF350, GINM1, TBCC, AP002414.1, RP11-288D15.1, SLC25A26, SLC25A22, LCK, CTD-2550O8.5, RP5-994D16.11, UBE2D3P1, AC104843.3, RP11-248J23.5,
F8A2, PGCKA1, FAAH, KATNBL1P6, PRDM10, BCL2L11, GNA13, PRPF39, FEZ2, CAPN3, ZNF48, BCRP7, TIMM8AP1, NDUFS3, TAC1, UBE2NP1, BCRP4, ZNF580, PSD4, RASA4, HHIPL1, FAM86FP, ICA1L, RP11-343C2.7, POLR2J2,
TAFA4, CRIPTOP4, KIAA0319, SLC11A2, VPREB3, POLR2J3, TGFB3, GLUD1P3, RPL34P23, DNAJB9, ZNRF2, EHMT1, PGAM1P7, RP11-14I17.1, ATP5F1AP1, PPP3CC, CNGA3, NOL12, MAP4K4, UBE2V1P5, PHB1P3, SYN3, CNOT11, YPEL3, WDR77,
SMIM14, KCNH7, VPS9D1, AP000304.12, EPHA4, DCST1, KIF19, REXO2, CTD-2396E7.7, PEPD, CCNK, RP11-204M4.1, AP000949.1, RP1-300I2.2, SIX4, C1QL3, CSNK1E, SUMO2P1, NT5C1A, RSU1P2, RP11-376N17.4, RP4-581F12.1, RP1-127B20.4, CTD-2184D3.1, DYRK1B,
LRIT2, ANGEL2, RPS2P41, ZHX1-C8orf76, RP11-434D12.1, RP11-491H9.3, ASB14, RNF180, DNMBP, VPS26B, EBF1, YTHDC1, FAAH2, ERO1B, SLC9A8, OPN1MW, RP11-815J4.6, DNTT, HMHB1, TCL1B, CHD6, FAAP100, AC017035.2, VPREB1, VLDLR,
NUP85, FYB2, CAMK4, C12orf60, PHLPP2, THAP7, RP11-216L13.16, SUMO2P10, RP11-79D8.2, CEP170P1, AC105052.1, OR52K1, H2AZP3, KARS1P3, ST20-MTHFS, GPR34, RP11-157L3.11, DDX55P1, RP11-728C8.1, LACTBL1, EXOC8, TRIM8, MIER1, PLD1, WBP2NL,
IL7R, SLC22A11, GRAMD2A, CD9, RP11-434D2.10, RP11-471B18.1, ANAPC1P1, MOGAT3, TMX2P1, LRFN1, RPL39P6, SMIM22, ARID2, SLC41A1, PPP1R12B, AKAP12, GAB1, ATG14, RPL36AP39, RP3-468B3.4, TSPAN5, ARPP21, RP11-176H8.1, FOXN4, OTUD4P1,
AC105339.1, PAG1, CDKL3, UBXN4, AOX2P, LYRM9, MIA, LNPEP, CLDN14, CYSRT1, CCDC200, HNRNPA1L2, LRIG1, RAB11FIP2, AC066615.1, CSF3R, AC109829.2, AKR1D1, CTC-550B14.1, PTPRD, RP11-649E7.8, ART4, CLUHP4, LETM2, RP11-383F6.1,
ARHGEF4, MYLIP, SNRK, NEURL3, RP2, RAB42, ERG, SLC16A10, FXR1, HAUS3, IBA57, DUS1L, AL137860.1, TRBJ2-5, PDE6B, TMEM243, TPRXL, FCSK, SUDS3, RHEBP3, NOXRED1, JKAMPP1, CCDC81, ZNF569, GSAP,
TLE4, EEF1A1P3, IGBP1P5, FCRL1, CARINH, RP13-644M16.2, RAG1, BTBD7, RP11-161N3.3, PAN3, C5, IGHV7-81, EDEM1, IPO5P1, CDK12, LEF1, ZC3H6, MAN2C1, RP11-116K4.1, BCL6B, STRC, MTMR14, ACE, PTEN, ATG5,
ALPG, TYW3, P4HTM, IGHV1OR16-3, SLC9A7P1, POLR3E, TAPBP, TP53INP1, NXF1, RP11-95J11.1, OR5F1, VPS36, RP11-467I20.3, MED15P9, KCNC2, IGHV5-78, AL135791.1, RP11-294C11.8, RP4-785G19.2, NPY, AC018865.11, ECHDC2, AC016142.1, AC104981.1, AL133335.1

Transcription factor: NR3C1 (nuclear receptor subfamily 3 group C member 1)
